Set: regulation of system process
Species: Homo sapiens
Database: Harmonizome dataset GO Biological Process Annotations 2015
Description: Any process that modulates the frequency, rate or extent of a system process, a multicellular organismal process carried out by any of the organs or tissues in an organ system. (Gene Ontology, GO_0044057)
Link: http://amigo.geneontology.org/amigo/term/GO:0044057
Set type: biological process

Genes (379):
ALOX12, ATP2A1, TAFA4, HCAR2, ADRA2A, ICAM1, NLGN1, ASIC2, EDN2, OR51E2, KCNE5, KCNG2, PI16, RANGRF, DES, HSPB7, OPRM1, ACE2, RAB11FIP3, PLN, ADORA3, WASF3, MYL9, SPX, CSRP3,
KCNJ12, SCN5A, SP4, PTGS2, DSG2, OXT, ADRA2C, CRY1, KCNE1, CACNA1G, SCN4B, ADM, AQP1, RAB11FIP1, PDE4B, POMC, TACR1, RYR2, S100A1, ATP2A2, NPVF, EDNRB, TNFRSF21, CACNA1H, NLGN3,
INS, ADA, TH, GRIN2D, C1QTNF3, HRH2, TMF1, INHBA, FGA, SLN, SCN2B, ADRB1, DICER1, TNNI1, ADORA1, UTS2R, KCNB2, KCNJ2, EMP2, NCMAP, AVPR1A, AVPR1B, SPHK1, NMUR2, MYL4,
UTS2, OPRPN, FGB, GLRX3, SOD1, CARTPT, NOS1AP, ITGA2, NEUROD1, LEP, C1QTNF1, IL6, NR1H2, AVP, GLP1R, ADRA2B, NOS1, GPER1, GSK3A, DSC2, RNF207, GHRL, GRIN2A, SCN11A, TNNI2,
NMU, CHRM2, GAL, GSX2, KCNMB2, CRHR1, INPP5K, APOA5, TBXA2R, CFTR, AKT1, TACR3, SLC22A5, RUNX1, EGFR, HBEGF, MYH7, HTR2A, DRD2, VIP, PARD3, SEMA3A, IRAG1, NKX3-1, CD38,
HSPB6, IFNG, GALR1, ADRA1D, TPM1, SCN3B, BDKRB2, KCNIP2, RAB8B, NOS2, PPP3CA, OPRK1, MYL3, JAK2, SLC9A1, CRHBP, MTG2, KCNE2, FIG4, CAMK2G, PTPRM, CASQ1, ABCG5, ABCG8, KCNA5,
TNNT3, NPR1, CHRNB4, MC3R, AVPR2, P2RY2, CYP2J2, DSP, FGG, NHERF1, AIF1, CORIN, ADORA2B, CCL3, PKP2, NCF1, SMAD7, ATP1A1, PTEN, HCRT, PDE4D, GLS, PTPRO, CALCRL, TSHZ3,
THRB, PROK2, PPP1R12B, ADCYAP1, NKX2-5, EDN3, BMPR2, GATA4, NLGN2, FXYD1, IL1B, HEY2, GNAO1, GHSR, TLX3, MLIP, PRKG1, SSTR2, HRC, IRX5, CACNA1C, NPNT, MYOG, CACNA1B, ATP1A2,
DRD3, GPD1L, P2RX4, DMD, NPY2R, ECE1, TNNC1, GDF9, FOXN4, ATP2B4, ATP1B1, GRK2, GTF2IRD1, NOS3, NPHS1, AGTR2, MYRF, HOPX, KNG1, ADRB2, ACE, KCNA1, BMP6, HDAC4, PLA2G6,
CACNA1D, CALCA, IGF1, GSK3B, RNF10, NR1H3, SRF, ADIPOQ, PER2, FTO, CHRNA3, TAC1, P2RY1, INHA, CMYA5, YWHAE, THRA, CCK, TGFB2, MYL2, ANK2, SCN1B, CYSLTR1, AGT, DAPK3,
PBX3, WNK4, POPDC1, UCN, AGTR1, MEF2A, KCNQ1, EIF2AK3, DMPK, RETN, GUCY1A1, PTPN11, CAV1, HGF, GTF2I, CASQ2, PIK3CG, HCN4, KCNMB4, TENM4, HMOX1, KLF4, POPDC2, CRH, STC1,
NPPB, JUP, SREBF1, TFF2, GJA1, TNNT2, ANXA6, TNNI3, LMCD1, PHOX2B, KCNJ10, CELF2, MAP2K1, TBXAS1, EDN1, TNNC2, NPFF, GSTM2, PDGFB, AKAP13, GJA5, BMP10, AKAP9, ADRA1B, OGA,
GSTO1, SGK1, TNNT1, SCPEP1, NPPC, TACR2, COL14A1, MTPN, CPS1, TAC4, GRM1, OPRD1, APOA2, MYBPC3, HMGCR, MYOCD, APOA1, MYL5, MYLK2, EPHX2, LCK, ADRA1A, DBH, GLRA1, KCNH2,
IL6ST, HTR2C, CCN2, MYH6, CRP, TRPM4, IL2, INHBB, CAMK2D, P2RX1, NPPA, MTG1, RAB11FIP5, FKBP1B, MGLL, CAV3, UTS2B, SPTBN4, PRKACA, IL10, CAMK2B, F2RL1, KLK8, GAS6, SCN10A,
GAA, CHRM3, HRH1, FGF10, PDE5A, MSTN, UCN2, PRKCA, OXTR, TNR, PPARD, TRPC3, SRI, RGS2, AKAP6, PLCE1, ACP3, ADK, CNN1, MYBPH, MECP2, CTNNA3, SNTA1, SLC8A1, MTMR2,
COMT, CLIC2, EPAS1, F2R
